# MVB12A

Organism: Homo sapiens
Source: Harmonizome dataset Pathway Commons Protein-Protein Interactions
Set type: interacting protein
Association: protein-protein associations from low-throughput or high-throughput protein-protein interaction data
Measurement: association by data aggregation

multivesicular body subunit 12A.  (NCBI Entrez Gene Database, 93343)

Genes (662):
ABI1, ABR, ACACA, ACAP2, ACSF2, ACSL4, ACSS2, ACTA2, ACTB, ACTG1, ACTN1, ADRM1, AGK, AGR2, AIMP1, ALYREF, ANAPC7, ANKFY1, ANPEP, ANXA11, ANXA2, ANXA6, ANXA7, ANXA9, AP1B1,
AP1S1, AP2A1, AP2A2, AP2B1, AP2M1, AP3B1, AP3D1, AP3M1, AP3S1, APP, APPL2, ARAF, ARAP3, ARCN1, ARF1, ARF6, ARFGEF1, ARFGEF2, ARFRP1, ARHGAP1, ARHGAP17, ARHGAP18, ARHGAP8, ARHGDIB, ARHGEF1,
ARHGEF10L, ARHGEF2, ARHGEF26, ARL15, ARL2, ARL5A, ARL6IP1, ARL8B, ARRB1, ASAH1, ATG3, ATP6V0C, ATP6V1A, ATP6V1B2, ATP6V1C2, ATP6V1D, ATP6V1E1, ATP6V1H, ATR, BABAM2, BAG6, BAIAP2, BCAP31, BIN1, BLOC1S1,
BLOC1S2, BLOC1S4, BNIP1, BPNT1, BZW1, BZW2, C11orf58, CAB39, CALM1, CALR, CAND1, CAPG, CAPZA1, CAPZA2, CAPZB, CASK, CASP3, CBS, CCDC22, CD2AP, CD9, CDC23, CDC42, CDC42BPB, CDC42BPG,
CDC42SE2, CDIPT, CDK1, CDK11A, CDK5, CEP55, CES2, CFL1, CHEK1, CHMP6, CHP1, CIB1, CISD2, CKAP5, CLASP2, CLCN7, CLN5, CLPB, CLTA, CLTC, CLTCL1, COASY, COG1, COG3, COG4,
COG5, COG6, COPA, COPB1, COPB2, COPE, COPG1, COPG2, COPS2, COPS3, COPS4, COPS5, COPS6, COPS7A, COPS7B, COPS8, COPZ1, CPLX1, CSE1L, CSNK1D, CSNK2A2, CTSA, CUL2, CUL3, CUL4A,
CUX1, CYFIP1, DCTN2, DGKQ, DIAPH1, DNAAF5, DNM1L, DNM2, DOCK1, DOCK5, DOP1B, DRG1, DSTN, DTNBP1, DTYMK, DUSP3, DYNC1H1, DYNC1I2, DYNC1LI1, DYNC1LI2, DYNLL1, DYNLRB1, ECPAS, ECSIT, EFHD2,
EGFR, EHD1, EHD4, ELMO1, ELMO3, ENO1, EPB41L2, EPB41L5, EPHB2, ERBB3, ERBIN, ERGIC1, ERGIC2, ERLIN2, ESYT1, EXOC1, EXOC2, EXOC3, EXOC4, EXOC5, EXOC6, EXOC7, EXOC8, EXPH5, EZR,
FANCD2, FANCI, FASN, FERMT1, FGD3, FGD4, FIG4, FLII, FLNA, FLNB, FLNC, FNBP1L, FNTB, FUBP1, G6PD, GADD45GIP1, GALC, GAPDH, GAPVD1, GBA1, GBF1, GDI1, GDI2, GLMN, GM2A,
GNA11, GNAQ, GNE, GOLGA7, GOLIM4, GOLPH3, GOLPH3L, GOLT1B, GOPC, GOSR1, GOSR2, GPA33, GPN1, GPRC5A, GRTP1, GSK3B, GTPBP1, HAUS1, HAUS3, HAX1, HGS, HIP1, HIP1R, HLA-B, HMGB1,
HOOK1, HOOK2, HTT, HUWE1, ILF3, ILK, IPO4, IPO5, IQGAP1, IQGAP2, IQGAP3, IRF9, IST1, ITPK1, JAK1, KHDRBS1, KIF11, KIF5B, KLC1, KLC2, KLC4, KNTC1, KPNB1, LAMP1, LAMP2,
LAMTOR3, LANCL1, LAP3, LASP1, LDHA, LEMD3, LGALS4, LIN7C, LRBA, LSG1, LTN1, LYN, MAD2L1, MAP1S, MAP2K2, MAP2K3, MAP2K4, MAP4K4, MAP7, MAPK1, MAPK13, MAPK14, MAPK3, MAPK8, MAPKAPK2,
MCM2, MINPP1, MOB1B, MON2, MOSPD2, MROH1, MSN, MTOR, MVB12B, MVP, MX1, MYH11, MYH14, MYH9, MYL12B, MYL6, MYL6B, MYO1B, MYO1C, MYO1E, MYO1F, MYO6, MYOF, NAAA, NADSYN1,
NAGLU, NAP1L1, NAPA, NAPG, NCAPG, NCKAP1, NCSTN, NEDD1, NEDD4, NEK6, NEK9, NEU1, NF1, NF2, NIBAN2, NKIRAS2, NPM1, NRAS, NSF, NTPCR, NUDC, OLA1, OSBP, OSBPL11, OSBPL3,
OSBPL8, OXSR1, PACSIN2, PAICS, PCBP1, PCNA, PCTP, PCYOX1, PDCD4, PDCD6, PDIA3, PDS5A, PDS5B, PDXK, PDZD8, PFKFB2, PFKL, PFKM, PFKP, PGAM5, PHGDH, PHLDA2, PHLDA3, PICK1, PIK3R1,
PIK3R4, PIP4K2C, PITPNA, PITPNM1, PKM, PLA2G4A, PLCD3, PLEK2, PLEKHA1, PLEKHF2, PLIN3, PLS1, PMF1, PPIA, PPIB, PPM1B, PPP1CA, PPP2R1A, PPP2R1B, PPP2R2A, PPT1, PRDX1, PRKAA1, PRKAB1, PRKAG1,
PRKAR2A, PRKCA, PRKDC, PRPS2, PSAP, PSEN1, PTER, PTK2, PTK2B, PTP4A1, PTPN1, PTPN6, PTPN9, PYGB, RAB10, RAB11A, RAB11B, RAB13, RAB18, RAB1A, RAB1B, RAB20, RAB21, RAB25, RAB2A,
RAB35, RAB3GAP2, RAB43, RAB5A, RAB5B, RAB5C, RAB7A, RAB8A, RAB9A, RABL2A, RAC1, RAC2, RACK1, RALA, RALB, RAN, RANBP1, RANGAP1, RAP1A, RAP1GDS1, RAP2B, RB1, RBX1, RCC2, REPS1,
RHEB, RHOA, RHOF, RHOG, RHOT1, RHOT2, RIC8A, RIN1, RINT1, RMND1, ROCK1, RPS18, RPS6KA1, RPS6KA3, RPS6KA4, RPS6KA5, RRAS, RRAS2, RSU1, RUFY1, SACM1L, SCAMP1, SCAMP2, SCAMP3, SCAMP4,
SCARB2, SCFD2, SCP2, SCYL1, SDF4, SEC22B, SEC23A, SEC31A, SEC61A1, SEC61B, SEC61G, SEL1L, SELENBP1, SEPTIN10, SEPTIN11, SEPTIN2, SEPTIN7, SEPTIN8, SEPTIN9, SERBP1, SERPINB1, SERPINB6, SET, SFT2D2, SGK3,
SGTA, SH2D3A, SH3BP1, SH3GL2, SH3GLB1, SH3GLB2, SH3KBP1, SHD, SIGMAR1, SKP1, SLC30A9, SMAD2, SMAD4, SMC1A, SMC3, SMC4, SMG1, SNAP23, SNAP29, SNAPIN, SNF8, SNTB2, SNX1, SNX12, SNX13,
SNX14, SNX15, SNX17, SNX2, SNX27, SNX3, SNX4, SNX5, SNX6, SNX7, SNX8, SNX9, SPC25, SPTAN1, SPTBN1, SRP14, SRP68, SRP72, ST13P4, STAM, STARD10, STARD7, STAT1, STAT3, STAT5A,
STAT5B, STAT6, STEAP3, STK38, STK39, STOML2, STRN3, STX12, STX17, STX18, STX3, STX4, STX5, STX7, STXBP2, STXBP3, SUPT16H, SYK, SYNJ2BP, TAGLN2, TALDO1, TAOK1, TAOK3, TAP1, TAP2,
TBC1D1, TBC1D10B, TBC1D15, TBC1D17, TBC1D4, TBC1D9B, TELO2, TGFBRAP1, TJP2, TKFC, TLN1, TM9SF1, TMED1, TMPO, TNFAIP8, TNK1, TNPO1, TP53I3, TPM3, TPT1, TRAPPC3, TRAPPC4, TRAPPC5, TRIM28, TSC1,
TSG101, TTC19, TTC39B, TTI1, TUBA1A, TUBA1C, TUBGCP2, TXLNA, UBA1, UBC, UBE2O, UBQLN1, UBXN1, UNC45A, UNC93B1, URGCP, USE1, USO1, USP9X, VAC14, VAMP3, VAPA, VAPB, VASP, VPS11,
VPS16, VPS18, VPS25, VPS26A, VPS28, VPS29, VPS33A, VPS33B, VPS35, VPS36, VPS37A, VPS37B, VPS37C, VPS39, VPS45, VPS51, VPS52, VRK1, VSNL1, VTA1, WASH2P, WASHC4, WASHC5, WDFY1, WDFY3,
WDR11, WLS, XPO1, XPO4, XPO5, XPO7, XPOT, YIF1A, YKT6, ZFPL1, ZW10, ZWILCH

Link: http://www.ncbi.nlm.nih.gov/gene/93343
